PPP1R12B
Homo sapiens, miEAA, NPInter mature

microRNAs (32):
hsa-miR-106a-3p hsa-miR-106b-3p hsa-miR-130a-3p hsa-miR-130b-3p hsa-miR-134-5p hsa-miR-182-3p hsa-miR-20b-3p hsa-miR-29b-2-5p hsa-miR-301a-3p hsa-miR-301b-3p hsa-miR-302a-3p hsa-miR-302b-3p hsa-miR-302d-3p hsa-miR-302e hsa-miR-30b-3p hsa-miR-3118 hsa-miR-33a-3p hsa-miR-3666 hsa-miR-372-3p hsa-miR-373-3p hsa-miR-4295 hsa-miR-454-3p hsa-miR-488-3p hsa-miR-519d-3p hsa-miR-520a-5p
hsa-miR-520b-3p hsa-miR-520c-3p hsa-miR-520d-5p hsa-miR-520e-3p hsa-miR-526b-3p hsa-miR-877-3p hsa-miR-93-3p
